Organism: Homo sapiens
Source: Probes & Drugs

Targets (4):
- CTSB (cathepsin B): biochemical pActivity 5.85
- CTSS (cathepsin S): biochemical pActivity 6.82
- CTSL (cathepsin L): biochemical pActivity 6.28
- CTSK (cathepsin K): biochemical pActivity 9.7

Compound: PD081564
